Gene set: H3K27me3 MCF-7 hg19
Species: Homo sapiens
Database: Enrichr library ENCODE Histone Modifications 2015
Set type: genes marked by a histone modification in a cell type, from ChIP-seq
Resource: http://genome.ucsc.edu/ENCODE/downloads.html

Genes (989):
AASS ABCA6 ABCA8 ABCA9 ABCC4 ABRA ACADL ACHE ACOXL ACSL4 ACVR1C ACY3 ADAMTS1 ADAMTS16 ADAMTS18 ADAMTS6 ADAMTS8 ADAMTS9 ADAMTS9-AS2 ADARB2 ADGRB3 ADGRG7 ADGRL2 ADORA1 ADRA1B
ADRB2 AFF2 AGTR1 AK5 ALDH1A1 ALDOB ALOX5 AMPH ANGPT1 ANKH ANKRD18DP ANKRD19P ANKRD29 ANKRD30BL ANKS6 ANKUB1 ANO2 ANOS1 ANTXR1 APOB ARHGAP15 ARHGAP26 ARHGAP5 ARHGAP5-AS1 ARHGEF40
ARHGEF6 ARID3B ARMH4 ARRB1 ASB4 ASCL1 ASIC1 ATOH8 ATP6V1C2 ATP6V1G3 ATXN7L1 AUTS2 AXIN2 B3GNT6 B4GALNT2 B4GALNT3 BAALC BAALC-AS2 BAMBI BATF3 BCL11A BCL2 BDKRB1 BDNF BET1
BHLHE41 BMAL1 BMI1 BMP6 BMP7 BMPER BMPR1B BNC1 BNC2 BPIFA4P BRI3 BRINP1 BRINP2 BRINP3 BSPH1 BTC BTLA C14orf132 C1orf116 C1QTNF2 C2CD2 C3orf36 C3orf70 C8orf34 CACNA2D1
CACNA2D2 CACNB4 CACNG2 CACNG3 CADM2 CALB1 CALD1 CAMK4 CAPN14 CASC15 CBX3P2 CCBE1 CCDC181 CCDC198 CCDC3 CCDC71L CCDC82 CCN2 CCNO CD69 CDC20B CDC27 CDC42EP3 CDH10 CDH13
CDH26 CDHR1 CDX2 CEACAM18 CEACAM22P CEACAM6 CELF2 CEMIP CENPV CFAP65 CH25H CHCHD7 CHGB CHN2 CHP2 CHRNA2 CHST11 CHST4 CHST8 CHSY3 CLDN1 CLDN16 CLEC12B CLIC6 CLRN2
CLTCL1 CLUL1 CMA1 CNR1 CNTFR CNTLN CNTN4 CNTN5 COL12A1 COL19A1 COL1A1 COL8A1 COL9A1 COLCA1 COLEC12 COXFA4 CPED1 CPLX2 CPLX3 CPVL CR1 CR2 CRB1 CREB3L1 CRISPLD1
CRISPLD2 CRYBA2 CSF1 CSMD3 CSNK1A1L CSRP2 CTTNBP2 CUBN CUX2 CXADR CXCR4 CYBRD1 CYP11B1 CYP19A1 CYP24A1 CYP3A43 CYTH3 CYTIP DAB2 DACH2 DACT1 DAPK1 DCLK2 DCN DEFB118
DEFB119 DEK DENND11 DEUP1 DKK2 DLX5 DLX6-AS1 DMBT1 DNAH11 DOCK11 DOCK3 DOCK4 DOK5 DSCR10 DYRK3 EDAR EDARADD EDIL3 EDN3 EGFEM1P EGFLAM EGFR EGLN3 EGOT EHF
EMX1 ENTREP2 EPAS1 EPC1 EPHA3 EPHA4 EPHB6 EPYC ERBB4 ESM1 ETV1 ETV4 ETV5 EVX1 EVX2 EYA1 F13A1 F5 F7 FAM131B FAM135A FAM13C FAM162B FAM181B FAM20A
FBXL7 FGF5 FGF9 FHOD1 FLJ36000 FLJ43390 FLRT2 FLT3 FMO1 FN1 FNDC4 FOXB1 FOXC1 FOXD1 FOXI3 FOXN3 FOXN3-AS2 FOXN4 FOXP2 FOXP4 FOXQ1 FST FSTL4 FXYD2 FXYD6
FXYD6-FXYD2 FYN GAB3 GABRR3 GADL1 GAL3ST4 GALNT12 GALNT8 GALNT9 GAPT GAS1 GBX1 GCKR GCSAML GDNF GDPD5 GEM GGTA1P GJA1 GJA3 GJB2 GJC3 GJD2 GLDN GNAI1
GOLM1 GPC5 GPNMB GPR101 GPR158 GPR162 GPR63 GRB10 GRHL3 GRIA1 GRIA2 GRID2 GRK5 GRM3 GRM8 GSTP1 GSX1 GUCY1A1 GUCY1A2 GUCY2EP HAPLN2 HAS2 HAS2-AS1 HDAC9 HECW1
HEG1 HEMGN HERC5 HERC6 HES7 HEY1 HGF HMGA2 HMGCS2 HOTAIRM1 HOXA1 HOXB3 HOXB4 HOXB9 HP HPGD HRK HRNR HTR1B HTR2A HTR5A HYCC1 IFNA14 IFNGR1 IGF2BP3
IGFBP3 IGFBP7 IGFL1 IGFL4 IGSF21 IHH IL10RA IL12B IL17A IL18RAP IL20RA IL26 IL6 IL6ST IL7 ILDR2 INSM2 INSYN2B IQGAP2 IRF8 IRS4 ISL1 ISM1 ITGA1 ITGA11
ITM2C ITPRIPL1 ITPRIPL2 JRKL KANSL1L KCNA3 KCNB2 KCNC4 KCND2 KCND3 KCNE4 KCNG1 KCNG3 KCNH5 KCNJ15 KCNJ2 KCNJ2-AS1 KCNJ9 KCNK2 KCNMA1 KCNMB2 KCNMB4 KCNN1 KCNN2 KCNQ3
KCNQ5 KCTD8 KEL KERA KHDRBS3 KIF26B KIF2B KIR3DX1 KIRREL3 KLF14 KLF7 KLHL2 KLHL35 KLK14 KLK2 KLK3 KLK4 KRT1 KRT4 KRT72 KRTAP9-3 LAMA3 LAMB1 LBH LEF1
LEMD1 LGALS13 LGI3 LGR5 LGR6 LHFPL3 LHFPL6 LHX4 LHX6 LILRA1 LILRA5 LIMCH1 LINC00173 LINC00273 LINC00323 LINC00327 LINC00520 LINC01551 LINC02693 LINC02872 LINC03103 LINGO1 LIPG LIX1L LOC100128126
LOC100128264 LOC100129083 LOC100129213 LOC100129662 LOC100130231 LOC100133461 LOC100192426 LOC100287216 LOC100505478 LOC100505536 LOC100505678 LOC100505933 LOC100505964 LOC100506178 LOC100506421 LOC100507091 LOC100507127 LOC100628307 LOC145837 LOC153910 LOC255130 LOC283070 LOC283392 LOC284578 LOC284648
LOC285626 LOC285627 LOC286186 LOC286189 LOC388630 LOC401463 LOC439949 LOC641518 LOC645591 LOC646168 LOC728558 LONRF3 LPAR1 LPO LRATD1 LRFN5 LRP12 LRP2 LRP4 LRRC15 LRRC72 LRRK2 LRRN2 LUZP2 LYN
LYSMD2 MACF1 MAF MAK MAP6 MAPK4 MAPRE2 MARCHF11 MARCKS MARK1 MAST4 MBIP MC3R MCIDAS MCTP1 MDFIC MDGA1 MEOX2 MFAP4 MFSD6 MINAR1 MINDY3 MINDY4 MIR1203 MIR1258
MIR125B1 MIR1289-2 MIR139 MIR17HG MIR1915 MIR1915HG MIR3131 MIR31HG MIR326 MIR3610 MIR3660 MIR3685 MIR3714 MIR424 MIR4265 MIR4291 MIR449C MIR4508 MIR4533 MIR4708 MIR4787 MIR503 MIR503HG MIR504 MIR548A2
MIR548W MIR646HG MIR663B MMD MMP1 MMP10 MMP16 MMS22L MOS MOXD1 MPHOSPH6 MPP1 MS4A13 MS4A2 MS4A3 MS4A7 MSI1 MSL3B MSX2P1 MTLN MTMR6 MUC12 MYH1 MYO10 MYO5A
MYRIP MYT1 NACA2 NAV1 NCMAP NCR3LG1 NDRG1 NDUFV1 NECTIN3 NEGR1 NEURL1 NEUROD1 NEUROD4 NEUROD6 NEUROG2 NFATC2 NHLH2 NIBAN1 NIN NKAIN2 NKAIN3 NLGN1 NLRP9 NOG NOL4
NOS1 NOVA1 NPAS3 NPFFR2 NPL NPTX2 NR2E1 NR2F1 NR2F1-AS1 NR3C2 NR6A1 NREP NRG2 NRP2 NRXN3 NT5E NTM NTN4 NTNG1 NTRK2 NUAK1 NXPE1 NXPH1 NXPH4 ODC1
ONECUT2 OOSP2 OPCML OR14I1 OR1B1 OR1G1 OR1J1 OR1J2 OR1J4 OR1L1 OR1L3 OR1N1 OR2B11 OR2K2 OR2W5 OR4C3 OR4D1 OR4D2 OR4K1 OR4K5 OR6C70 OR7A17 OSBPL6 OTULINL OTX2-AS1
OXGR1 OXR1 OXTR P2RY1 P4HA3 PAK6-AS1 PALLD PALS2 PAPPA PAQR9 PARM1 PAX4 PCDH10 PCDH17 PCK1 PCSK1 PDE1B PDE4DIP PDE8B PDZRN4 PEG10 PELI2 PELO PEPD PEX5L
PGF PHACTR1 PID1 PIP PKD1L1 PLA2G4A PLA2G4E PLAG1 PLCG2 PLCL1 PLPPR1 PLXNA2 PLXNA4 PLXNC1 PMP22 PNOC PODXL POU3F2 POU6F2 PPFIA2 PPM1E PPP1R14C PPP1R17 PPP1R9A PPP3R2
PPP4R4 PRDM1 PRELP PREX2 PRICKLE1 PRKAA2 PRKAR2B PRKCA PRKCG PRKCQ PRKD1 PRKG1 PROKR1 PROX1 PRR16 PRRT4 PRSS12 PRSS16 PRUNE2 PSD2 PSD3 PTCHD4 PTENP1 PTGER2 PTGFR
PTGS1 PTGS2 PTN PTPRB PTPRD PURG PVALB PYGO1 QDPR RAB37 RAB3C RAD21 RAD21-AS1 RAD21L1 RAD51AP2 RADX RAI14 RAI2 RALYL RARB RASEF RASSF9 RBM20 RCAN2 RCN1
RCSD1 RELN RFLNA RFPL4A RFX6 RGL1 RGMA RGS13 RGS16 RGS2 RGS4 RGS6 RGS9 RHOJ RILPL2 RIMS1 RIPK4 RIPOR2 RNASE11 RNASE12 RNASE2CP RNASE3 RNF145 RNF182 ROBO2
ROCK1P1 ROPN1 ROPN1B ROR1 RP1-177G6.2 RPL23P8 RPL38 RPRM RPSAP52 RPTN RRBP1 RSAD2 RSPO2 RSPO3 RTN1 RXRG S100A8 SATB1 SBSPON SCG3 SCGB1D1 SCGB3A2 SCIN SCML1 SCML2
SCN9A SCNN1B SCNN1G SDC2 SEM1 SEMA5B SEMA6A SEMG1 SEPTIN10 SEPTIN6 SERPINA11 SERPINE2 SERTAD2 SEZ6L SFMBT2 SFRP2 SGCE SGPP1 SH3GL3 SH3RF3 SHE SHH SHOX2 SIGLEC6 SKAP1
SKIDA1 SLC17A7 SLC1A1 SLC1A2 SLC1A3 SLC24A4 SLC25A46 SLC25A48 SLC26A9 SLC27A2 SLC27A6 SLC30A3 SLC35D4 SLC35F1 SLC36A2 SLC37A3 SLC44A5 SLC45A4 SLC46A2 SLC4A4 SLC5A8 SLC60A1 SLC6A2 SLC7A8 SLC9A5
SLCO2A1 SLCO5A1 SLIT3 SMAD9 SMARCA1 SMCHD1 SNAI2 SNCA SNCAIP SNRPB2 SNTB1 SOBP SORL1 SOSTDC1 SOWAHC SOX2 SOX5 SOX9 SP6 SP8 SPARC SPINK1 SPOCK3 SPRR2D SPRY4
SRI SSTR2 ST3GAL6 ST6GALNAC5 STARD4 STARD9 STRIP2 STUM STXBP5L STXBP6 SV2B SVEP1 SYBU SYNPR SYPL2 SYT12 TAAR6 TAAR8 TAAR9 TACR1 TAFA2 TBC1D8B TBX10 TCEAL2 TCF21
TDRD10 TEKT1 TENM4 TFG TFPI2 TGFB2 THSD1 THSD7A TLE4 TLL1 TMCC2 TMEM100 TMEM108 TMEM132B TMEM158 TMEM229A TMEM233 TMEM266 TMEM38B TMEM47 TMEM74 TMEM94 TMOD1 TMOD2 TMSB15A
TNC TNFAIP3 TNFRSF11A TNFRSF19 TNFSF4 TNFSF8 TNIK TOR2A TOX3 TPH2 TRA2B TRABD2A TRAPPC3L TRHDE TRIB2 TRIM36 TRPC4 TSHR TSLP TSPAN3 TSPAN5 TSPEAR TTC29 TWIST1 TXNRD1
UBE2E2 UBE2QL1 UMODL1 UMODL1-AS1 UNC5B UNC5C VCAN VGF VGLL2 VGLL3 WASF3 WIF1 WIPF1 WNT11 WNT6 WRN XAGE5 XCL1 XKR6 ZBTB16 ZBTB18 ZC3H13 ZCCHC12 ZDHHC2 ZEB2
ZEB2-AS1 ZFPM2 ZNF277 ZNF281 ZNF385A ZNF385B ZNF462 ZNF595 ZNF608 ZNF704 ZNF718 ZNF804A ZNF804B ZNF827
